Organism: Danio rerio
Source: Gene Ontology annotations
Aspect: molecular function
Evidence codes: IBA biological aspect of ancestor

Genes annotated directly: enables, IBA (4):
lplb, vldlr, lpl2a, lrp1ab

GO term: apolipoprotein binding
Binding to an apolipoprotein, the protein component of a lipoprotein complex.
Identifier: GO:0034185
Parent terms: is a protein binding
